sinoatrial node disease
Homo sapiens, Rat Genome Database disease ontology annotations

A heart conduction disease that is characterized by dysfunction of the impulse-generating (pacemaker) tissue located in the right atrium of the heart which generates normal sinus rhythm.

Identifier: DOID:0050824
Synonyms: SA node; sinoatrial node disorder; sinuatrial node
Parent terms: is a heart conduction disease; is a muscle tissue disease
Child terms with annotated genes: sick sinus syndrome (13)
Evidence codes: IAGP association of genotype and phenotype; ISS sequence or structural similarity

Genes annotated directly (2):
- ANK2 (ankyrin 2): ISS from MouseDO
- SCN5A (sodium voltage-gated channel alpha subunit 5): IAGP from ClinVar PMID:20129283

Further genes annotated to more specific terms (11):
HCN1, KCNJ5, POMC, SNTA1, HCN4, GNB2, CACNA1D, LMNA, AGT, MECP2, MYH6
